Organism: Caenorhabditis elegans
Source: WormEnrichr library GO Biological Process GeneRIF Predicted zscore
Set type: genes predicted for the term from their co-expression with genes already linked to it

Genes (199):
bar-1, T16G12.1, gtl-1, catp-5, dhcr-24, gcy-28, ugt-17, Y43C5A.2, vha-4, mct-3, sptl-3, exc-15, cgr-1, C05C8.7, csq-1, haf-9, alh-3, C18B2.5, vha-15, nkb-3, papl-1, pes-7, erm-1, saeg-1, F17C11.12,
gcp-2.1, cah-5, mua-6, pes-9, apy-1, AC3.5, C23H3.2, F46H5.7, vha-12, acs-1, test-1, lev-11, ldp-1, Y16B4A.2, bas-1, inx-15, cah-3, F56F10.1, vha-11, Y49E10.18, tdo-2, tmem-135, K04A8.1, rhr-1, vha-6,
ctsa-2, vha-20, catp-7, F09B12.3, aagr-2, C14H10.3, Y106G6H.1, ptr-24, spl-1, hpo-34, pat-2, mct-4, sptl-2, ugt-48, C26B9.5, fbl-1, bcat-1, nep-17, ifb-2, irg-7, ifb-1, abt-4, F07A11.4, dhs-3, nspg-7.1,
ges-1, B0303.11, asp-2, K12H4.7, pmt-1, gst-27, tre-4, zipt-13, hrg-11.3, T19D12.1, fard-1, ifo-1, dct-6, rskn-2, gldc-1, T21C9.6, nrfl-1, dec-7, C18A11.3, nspg-6, Y32F6A.4, daf-36, sptl-1, Y102A11A.3, adt-2,
best-14, gba-1, T10G3.3, eppl-1, abhd-3.2, pcp-1, ifp-1, atn-1, ifc-2, alp-1, pept-1, haf-4, hex-2, gcst-1, T08B1.1, cpr-5, M04C3.1, cept-1, Y54F10AM.8, dsc-4, gas-1, C44H9.6, mans-2, elo-2, strt-10,
pcp-2, itr-1, clec-57, acs-5, glt-1, spin-1, inx-16, pgm-2, kola-2, C49A9.3, kcc-2, bcf-1, eps-8, hpd-1, math-26, trak-1, K09G1.1, cpz-2, pho-1, mlc-1, ptr-14, ent-7, mrp-1, C05D12.3, pat-12,
nspg-13, irg-8, ctsa-3.1, srdh-1, gly-5, scav-1, fut-8, R10H10.3, act-5, ampd-1, acox-1.4, pcp-3, xdh-1, F55H12.3, acy-3, smp-2, ptr-21, del-6, C31H5.6, tre-3, nhx-2, nep-22, R07E3.1, asb-2, pmp-1,
F49E2.2, kola-5, amt-4, pgp-3, lbp-6, ifd-1, slc-36.2, gta-1, F21D5.3, vha-5, vha-16, Y7A5A.1, F38B6.4, R09H10.5, ads-1, math-4, got-1.2, ipgm-1, fshr-1, pmt-2, itx-1, acl-7, clec-56, H43E16.1

Gene list: fatty acid elongation, saturated fatty acid (GO:0019367)
